# PCNA complex

Organism: Macaca mulatta
Source: Gene Ontology annotations
Aspect: cellular component
Evidence codes: IBA biological aspect of ancestor; IEA electronic annotation

A protein complex composed of three identical PCNA monomers, each comprising two similar domains, which are joined in a head-to-tail arrangement to form a homotrimer. Forms a ring-like structure in solution, with a central hole sufficiently large to accommodate the double helix of DNA. Originally characterized as a DNA sliding clamp for replicative DNA polymerases and as an essential component of the replisome, and has also been shown to be involved in other processes including Okazaki fragment processing, DNA repair, translesion DNA synthesis, DNA methylation, chromatin remodeling and cell cycle regulation.

Genes annotated directly (1):
- PCNA (proliferating cell nuclear antigen): part of, IBA; IEA

Identifier: GO:0043626
Synonyms: PCNA homotrimer; proliferating cell nuclear antigen complex
Parent terms: is a DNA polymerase processivity factor complex; is a nuclear protein-containing complex
